Phenotype: wide frontal bone
Species: Mus musculus
Database: Mouse Genome Informatics, Mammalian Phenotype annotations of single-gene genotypes
Description: increased width of the bone forming the forehead and roof of the eye orbit
Identifier: MP:0004379
Synonyms: increased frontal bone width
Parent terms: is a enlarged frontal bone

Genes whose perturbation gives this phenotype (5):
- Dnmt3b (DNA methyltransferase 3B): Dnmt3b<tm6Enl>/Dnmt3b<tm6Enl> PMID:16501171
- Crebbp (CREB binding protein): Crebbp<Gt(U-San)112Imeg>/Crebbp<+> PMID:9949198
- B3glct (beta-3-glucosyltransferase): B3glct<tm1b(KOMP)Wtsi>/B3glct<tm1b(KOMP)Wtsi> PMID:31600785; B3glct<tm1.2Nari>/B3glct<tm1.2Nari> PMID:31600785
- Chuk (conserved helix-loop-helix ubiquitous kinase): Chuk<tm1Mka>/Chuk<tm1Mka> PMID:10195896
- pn (pugnose): pn/pn
